retinoid metabolic process
Rattus norvegicus, Gene Ontology annotations

The chemical reactions and pathways involving retinoids, any member of a class of isoprenoids that contain or are derived from four prenyl groups linked head-to-tail. Retinoids include retinol and retinal and structurally similar natural derivatives or synthetic compounds, but need not have vitamin A activity.

Identifier: GO:0001523
Synonyms: retinoid metabolism
Parent terms: is a diterpenoid metabolic process
Child terms with annotated genes: vitamin A metabolic process (3); retinol metabolic process (63); retinoic acid metabolic process (25); retinal metabolic process (18)
Aspect: biological process
Evidence codes: IDA direct assay; IEA electronic annotation; ISO sequence orthology; ISS sequence or structural similarity; TAS traceable author statement

Genes annotated directly (11):
- Adh7 (alcohol dehydrogenase 7 (class IV), mu or sigma polypeptide): involved in, TAS PMID:10829036; ISO
- Akr1b1 (aldo-keto reductase family 1 member B1): involved in, ISS; ISO
- Aldh1a1 (aldehyde dehydrogenase 1 family, member A1): involved in, IDA PMID:7832787
- Bco1 (beta-carotene oxygenase 1): involved in, IDA PMID:12468597; ISO
- Ces1d (carboxylesterase 1D): involved in, TAS PMID:12230550
- Ces1e (carboxylesterase 1E): involved in, TAS PMID:12230550
- Ces1f (carboxylesterase 1F): involved in, TAS PMID:12230550
- Ces2c (carboxylesterase 2C): involved in, TAS PMID:12230550
- Ces2e (carboxylesterase 2E): involved in, TAS PMID:12230550
- Cyp2j4 (cytochrome P450, family 2, subfamily j, polypeptide 4): involved in, IDA PMID:9606960
- Dhrs4 (dehydrogenase/reductase 4): involved in, ISS; ISO

Genes annotated directly: acts upstream of or within, ISO (5):
- Lipa (lipase A, lysosomal acid type)
- Adh5 (alcohol dehydrogenase 5 (class III), chi polypeptide)
- Dhrs3 (dehydrogenase/reductase 3)
- Gusb (glucuronidase, beta)
- Adh1c (alcohol dehydrogenase 1C (class I), gamma polypeptide)

Genes annotated directly: involved in, ISO (14):
- Adh4 (alcohol dehydrogenase 4 (class II), pi polypeptide)
- Akr1b10 (aldo-keto reductase family 1 member B10)
- Akr1b15 (aldo-keto reductase family 1 member B15)
- Clps (colipase)
- Dgat1 (diacylglycerol O-acyltransferase 1)
- Ldlr (low density lipoprotein receptor)
- Lpl (lipoprotein lipase)
- Pnlip (pancreatic lipase)
- Pnpla2 (patatin like domain 2, triacylglycerol lipase)
- Rbp1 (retinol binding protein 1)
- Rbp2 (retinol binding protein 2)
- Rbp4 (retinol binding protein 4)
- Rdh11 (retinol dehydrogenase 11)
- Retsat (retinol saturase)

Genes annotated directly: involved in, IEA; ISO (6):
Lrat, Rarres2, Rdh5, Rgr, Rpe65, Ttr

Further genes annotated to more specific terms (53):
Abca4, Adh6, Adh6a, Akr1c1, Akr1c3, Aldh1a2, Aldh1a3, Aldh1a7, Aldh8a1, Aox1, Awat2, Bco2, Cel, Ces1a, Ces1c, Ces1dl1, Ces2a, Ces2el1, Ces2f, Ces2h, Ces2i, Ces2j, Cesl1, Crabp2, Cyp1a1,
Cyp1a2, Cyp1b1, Cyp26a1, Cyp26b1, Cyp26c1, Cyp2c11, Cyp2d4, Cyp2s1, Cyp2w1, Cyp3a2, Cyp3a9, Dgat2, Dhrs2, Dhrs7, Dhrs9, Fabp1, Hsd17b6, Lipe, Plb1, Pnpla4, Rdh10, Rdh12, Rdh13, Rdh14, Rdh16,
Rdh7, Rdh8, Sdr16c5
